Gene group: Ch-oh group oxidoreductases (OXRCHOH)
Species: Drosophila melanogaster
Database: FlyBase gene groups
Identifier: FBgg0000922
Parent terms: subgroup of Oxidoreductases (OXR)
Child terms with annotated genes: Glucose-methanol-choline oxidoreductases (GMCOR) (15); Glycerol-3-phosphate dehydrogenases (quinone) (GPDH) (3); Ch-oh oxidoreductases, nad or nadp as acceptor (OXRNAD) (106); Unclassified ch-oh oxidoreductases (OXRCHOH-U) (3)

Glucose-methanol-choline oxidoreductases (GMCOR) (15):
- CG9518 (uncharacterized protein)
- CG9512 (uncharacterized protein)
- CG9521 (uncharacterized protein)
- ninaG (ninaG)
- CG9514 (uncharacterized protein)
- CG9503 (uncharacterized protein)
- Gld (Glucose dehydrogenase)
- CG12539 (uncharacterized protein)
- CG6142 (uncharacterized protein)
- CG9519 (uncharacterized protein)
- fiz (fezzik)
- CG45065 (uncharacterized protein)
- CG12398 (uncharacterized protein)
- CG9522 (uncharacterized protein)
- Eo (Ecdysone oxidase)

Glycerol-3-phosphate dehydrogenases (quinone) (GPDH) (3):
- Gpo3 (Glycerophosphate oxidase 3)
- Gpo1 (Glycerophosphate oxidase 1)
- Gpo2 (Glycerophosphate oxidase 2)

Ch-oh oxidoreductases, nad or nadp as acceptor (OXRNAD) (106):
- Adh (Alcohol dehydrogenase)
- Akr1B (Aldo-keto reductase 1B)
- Antdh (Antennal dehydrogenase)
- ARY (Aldo-keto reductase on Y)
- CG10638 (uncharacterized protein)
- CG10748 (uncharacterized protein)
- CG10749 (uncharacterized protein)
- CG10863 (uncharacterized protein)
- CG10962 (uncharacterized protein)
- CG12116 (uncharacterized protein)
- CG12171 (uncharacterized protein)
- CG12224 (uncharacterized protein)
- CG1236 (uncharacterized protein)
- CG12766 (uncharacterized protein)
- CG13280 (uncharacterized protein)
- CG13284 (uncharacterized protein)
- CG13334 (uncharacterized protein)
- CG13833 (uncharacterized protein)
- CG15093 (uncharacterized protein)
- CG15629 (uncharacterized protein)
- CG17121 (uncharacterized protein)
- CG18547 (uncharacterized protein)
- CG18814 (uncharacterized protein)
- CG2065 (uncharacterized protein)
- CG2070 (uncharacterized protein)
- CG2767 (uncharacterized protein)
- CG30491 (uncharacterized protein)
- CG30495 (uncharacterized protein)
- CG31546 (uncharacterized protein)
- CG31548 (uncharacterized protein)
- CG31549 (uncharacterized protein)
- CG31673 (uncharacterized protein)
- CG31674 (uncharacterized protein)
- CG31809 (uncharacterized protein)
- CG31810 (uncharacterized protein)
- CG31937 (uncharacterized protein)
- CG32026 (uncharacterized protein)
- CG3301 (uncharacterized protein)
- CG3397 (uncharacterized protein)
- CG3483 (uncharacterized protein)
- CG3597 (uncharacterized protein)
- CG3603 (uncharacterized protein)
- CG3609 (uncharacterized protein)
- CG3699 (uncharacterized protein)
- CG3842 (uncharacterized protein)
- CG40485 (uncharacterized protein)
- CG40486 (uncharacterized protein)
- CG4842 (uncharacterized protein)
- CG6012 (uncharacterized protein)
- CG6083 (uncharacterized protein)
- CG6287 (uncharacterized protein)
- CG7322 (uncharacterized protein)
- CG7601 (uncharacterized protein)
- CG7675 (uncharacterized protein)
- CG7724 (uncharacterized protein)
- CG7848 (uncharacterized protein)
- CG8757 (uncharacterized protein)
- CG8888 (uncharacterized protein)
- CG9150 (uncharacterized protein)
- CG9265 (uncharacterized protein)
- CG9331 (uncharacterized protein)
- CG9360 (uncharacterized protein)
- CG9436 (uncharacterized protein)
- CtBP (C-terminal Binding Protein)
- Dhrs4 (Dehydrogenase/reductase 4)
- Drat (Death resistor Adh domain containing target)
- Fbp2 (Fat body protein 2)
- Fdh (Formaldehyde dehydrogenase)
- firl (firelighter)
- Gmer (GDP-4-keto-6-deoxy-D-mannose 3,5-epimerase/4-reductase)
- Gpdh1 (Glycerol-3-phosphate dehydrogenase 1)
- Gpdh2 (Glycerol-3-phosphate dehydrogenase 2)
- Gpdh3 (Glycerol-3-phosphate dehydrogenase 3)
- Had1 (beta Hydroxy acid dehydrogenase 1)
- Had2 (beta Hydroxy acid dehydrogenase 2)
- Hk (Hyperkinetic)
- Hmgcr (HMG Coenzyme A reductase)
- Idh (Isocitrate dehydrogenase)
- Idh3a (Isocitrate dehydrogenase 3a)
- Kdsr (3-ketodihydrosphingosine reductase)
- Ldh (Lactate dehydrogenase)
- Ldsdh1 (Lipid droplet subset dehydrogenase 1)
- Mdh1 (Malate dehydrogenase 1)
- Mdh2 (Malate dehydrogenase 2)
- Men (Malic enzyme)
- Men-b (Malic enzyme b)
- Menl-1 (Malic enzyme like-1)
- Menl-2 (Malic enzyme like-2)
- Mfe2 (peroxisomal Multifunctional enzyme type 2)
- Mtpalpha (Mitochondrial trifunctional protein alpha subunit)
- naz (nazgul)
- Pdh (Photoreceptor dehydrogenase)
- Pgd (Phosphogluconate dehydrogenase)
- ras (raspberry)
- Rdh1 (Retinol dehydrogenase 1)
- rdhB (retinol dehydrogenase B)
- scu (scully)
- sgl (sugarless)
- sni (sniffer)
- Sodh1 (Sorbitol dehydrogenase 1)
- Sodh2 (Sorbitol dehydrogenase 2)
- spidey (spidey)
- Sptr (Sepiapterin reductase)
- T3dh (Type III alcohol dehydrogenase)
- Tdh (L-threonine dehydrogenase)
- Zw (Zwischenferment)

Unclassified ch-oh oxidoreductases (OXRCHOH-U) (3):
D2hgdh Hao L2HGDH
